# body posture wavelength decreased

Organism: Caenorhabditis elegans
Source: WormBase phenotype annotations

Animals exhibit variations in body posture caused by a decrease in the distance between repeating units of a wave pattern compared to control animals. In C. elegans, characteristic sinusoidal body posture is sinusoidal.

Genes whose perturbation gives this phenotype (157):
- 21ur-14100 (ncRNA): (allele) WBPaper00043908
- 21ur-2262: (allele) WBPaper00043908
- 21ur-4260: (allele) WBPaper00043908
- 21ur-4646: (allele) WBPaper00043908
- 21ur-5158: (allele) WBPaper00043908
- 21ur-7268: (allele) WBPaper00043908
- 21ur-8078: (allele) WBPaper00043908
- acc-4: (allele) WBPaper00043908
- acd-2: (allele) WBPaper00043908
- acd-5: (allele) WBPaper00043908
- acr-11: (allele) WBPaper00043908
- acr-15 (Acetylcholine receptor subunit alpha-type acr-15): (allele) WBPaper00043908
- acr-18: (allele) WBPaper00043908
- acr-19: (allele) WBPaper00043908
- acr-21: (allele) WBPaper00043908
- acr-3: (allele) WBPaper00043908
- acr-6: (allele) WBPaper00043908
- acr-9: (allele) WBPaper00043908
- asic-1: (allele) WBPaper00043908
- asic-2: (allele) WBPaper00043908
- asp-9: (allele) WBPaper00043908
- bas-1: (allele) WBPaper00043908
- basl-1: (allele) WBPaper00043908
- C01G10.20: (allele) WBPaper00043908
- C25D7.19: (allele) WBPaper00043908
- C27H5.10 (ncRNA): (allele) WBPaper00043908
- C27H5.9: (allele) WBPaper00043908
- C38D9.2: (allele) WBPaper00043908
- cat-2: (allele) WBPaper00043908
- cat-4: (allele) WBPaper00043908
- dat-1: (allele) WBPaper00043908
- del-7: (allele) WBPaper00043908
- delm-1: (allele) WBPaper00043908
- delm-2: (allele) WBPaper00043908
- dop-4: (allele) WBPaper00043908
- dpy-20: (allele) WBPaper00043908
- eat-16: (allele) WBPaper00043908
- egas-2: (allele) WBPaper00043908
- egas-3: (allele) WBPaper00043908
- egg-5 (Inactive protein-tyrosine phosphatase egg-5): (allele) WBPaper00043908
- egl-11: (allele) WBPaper00043908
- egl-12: (allele) WBPaper00043908
- egl-17 (uncharacterized protein): (allele) WBPaper00043908
- egl-19: (allele) WBPaper00043908
- egl-20 (Protein Wnt): (allele) WBPaper00043908
- egl-27: (allele) WBPaper00043908
- egl-28: (allele) WBPaper00043908
- egl-30: (allele) WBPaper00043908
- egl-8: (allele) WBPaper00043908
- F53F10.9: (allele) WBPaper00043908
- F54E4.4: (allele) WBPaper00043908
- flp-19: (allele) WBPaper00043908
- flp-6: (allele) WBPaper00043908
- flp-9: (allele) WBPaper00043908
- flr-1: (allele) WBPaper00043908
- gld-1: (allele) WBPaper00043908
- gly-2: (allele) WBPaper00043908
- goa-1: (allele) WBPaper00043908
- gpa-12: (allele) WBPaper00043908
- gpa-3: (allele) WBPaper00043908
- gpc-1: (allele) WBPaper00043908
- hcf-1: (allele) WBPaper00043908
- ins-11 (B-chain-like peptide): (allele) WBPaper00043908
- ins-15 (INSulin related): (allele) WBPaper00043908
- ins-18: (allele) WBPaper00043908
- ins-2: (allele) WBPaper00043908
- ins-22 (putative insulin-like peptide alpha-type 2): (allele) WBPaper00043908
- ins-25: (allele) WBPaper00043908
- ins-27: (allele) WBPaper00043908
- ins-28: (allele) WBPaper00043908
- ins-3: (allele) WBPaper00043908
- ins-31: (allele) WBPaper00043908
- ins-35: (allele) WBPaper00043908
- jnk-1: (allele) WBPaper00043908
- lev-1: (allele) WBPaper00043908
- lig-4 (DNA ligase IV): (allele) WBPaper00043908
- lon-2: (allele) WBPaper00043908
- lov-1: (allele) WBPaper00043908
- M01A10.7: (allele) WBPaper00043908
- mec-10: (allele) WBPaper00043908
- nca-2: (allele) WBPaper00043908
- nlp-1: (allele) WBPaper00043908
- nlp-12: (allele) WBPaper00043908
- nlp-15: (allele) WBPaper00043908
- nlp-18: (allele) WBPaper00043908
- nlp-20: (allele) WBPaper00043908
- nlp-3: (allele) WBPaper00043908
- nlp-8: (allele) WBPaper00043908
- npr-1: (allele) WBPaper00043908
- npr-11: (allele) WBPaper00043908
- npr-20: (allele) WBPaper00043908
- npr-3: (allele) WBPaper00043908
- npr-5: (allele) WBPaper00043908
- ocr-3: (allele) WBPaper00043908
- ocr-4: (allele) WBPaper00043908
- ocrl-1 (Rho-GAP domain-containing protein): (allele) WBPaper00043908
- odr-3: (allele) WBPaper00043908
- osm-9 (Ion transport domain-containing protein): (allele) WBPaper00043908
- pdl-1: (allele) WBPaper00043908
- rab-3: (allele) WBPaper00043908
- ric-19 (Resistance to inhibitors of cholinesterase protein 19): (allele) WBPaper00043908
- scc-2: (allele) WBPaper00043908
- sem-4: (allele) WBPaper00043908
- sma-2: (allele) WBPaper00043908
- sma-3: (allele) WBPaper00043908
- snf-1: (allele) WBPaper00043908
- snf-6: (allele) WBPaper00043908
- sng-1 (Synaptogyrin homolog 1): (allele) WBPaper00043908
- srp-8: (allele) WBPaper00043908
- syg-1: (allele) WBPaper00043908
- T10A3.2: (allele) WBPaper00043908
- T10A3.5: (allele) WBPaper00043908
- T14B1.1: (allele) WBPaper00043908
- tom-1: (allele) WBPaper00043908
- trp-2 (Transient receptor ion channel domain-containing protein): (allele) WBPaper00043908
- trpa-1: (allele) WBPaper00043908
- trpa-2: (allele) WBPaper00043908
- trpl-5: (allele) WBPaper00043908
- unc-1: (allele) WBPaper00043908
- unc-10: (allele) WBPaper00043908
- unc-101: (allele) WBPaper00043908
- unc-104: (allele) WBPaper00043908
- unc-105 (Degenerin-like protein unc-105): (allele) WBPaper00043908
- unc-108: (allele) WBPaper00043908
- unc-115: (allele) WBPaper00043908
- unc-116: (allele) WBPaper00043908
- unc-118: (allele) WBPaper00043908
- unc-127: (allele) WBPaper00043908
- unc-14: (allele) WBPaper00043908
- unc-16: (allele) WBPaper00043908
- unc-18: (allele) WBPaper00043908
- unc-2 (Voltage-dependent calcium channel type A subunit alpha-1): (allele) WBPaper00043908
- unc-26: (allele) WBPaper00043908
- unc-29: (allele) WBPaper00043908
- unc-3: (allele) WBPaper00043908
- unc-30: (allele) WBPaper00043908
- unc-32: (allele) WBPaper00043908
- unc-34: (allele) WBPaper00043908
- unc-37: (allele) WBPaper00043908
- unc-38: (allele) WBPaper00043908
- unc-4: (allele) WBPaper00043908
- unc-40: (allele) WBPaper00043908
- unc-42: (allele) WBPaper00043908
- unc-44: (allele) WBPaper00043908
- unc-60: (allele) WBPaper00043908
- unc-63: (allele) WBPaper00043908
- unc-68: (allele) WBPaper00043908
- unc-69: (allele) WBPaper00043908
- unc-75: (allele) WBPaper00043908
- unc-76 (MitMem_reg domain-containing protein;UNC-76): (allele) WBPaper00043908
- unc-77: (allele) WBPaper00043908
- unc-8: (allele) WBPaper00043908
- unc-89: (allele) WBPaper00043908
- unc-9: (allele) WBPaper00043908
- unc-98: (allele) WBPaper00043908
- vab-7: (allele) WBPaper00043908
- zyg-9: (allele) WBPaper00043908

Identifier: WBPhenotype:0002295
Parent terms: is a body posture wavelength variant
